# GO0001837 epithelial to mesenchymal transition

Organism: Homo sapiens
Source: miEAA, miRWalk GO mature

microRNAs (94):
- hsa-miR-148b-3p
- hsa-let-7a-5p
- hsa-miR-145-5p
- hsa-miR-424-5p
- hsa-miR-140-5p
- hsa-miR-342-3p
- hsa-miR-98-5p
- hsa-miR-760
- hsa-miR-17-5p
- hsa-miR-24-3p
- hsa-miR-331-3p
- hsa-miR-326
- hsa-miR-200a-3p
- hsa-miR-20a-5p
- hsa-miR-192-5p
- hsa-miR-633
- hsa-miR-532-3p
- hsa-miR-182-5p
- hsa-miR-125b-5p
- hsa-let-7d-5p
- hsa-miR-128-3p
- hsa-miR-519c-3p
- hsa-miR-185-5p
- hsa-miR-203a-3p
- hsa-miR-15a-5p
- hsa-miR-199a-5p
- hsa-let-7c-5p
- hsa-miR-101-3p
- hsa-miR-124-3p
- hsa-miR-877-3p
- hsa-miR-9-5p
- hsa-miR-138-5p
- hsa-miR-34a-5p
- hsa-miR-615-3p
- hsa-let-7b
- hsa-miR-504-5p
- hsa-miR-214-3p
- hsa-miR-27b-3p
- hsa-miR-199b-5p
- hsa-miR-505-3p
- hsa-miR-34b-3p
- hsa-miR-744-5p
- hsa-miR-30a-5p
- hsa-miR-545-3p
- hsa-let-7f-5p
- hsa-miR-375-3p
- hsa-miR-183-5p
- hsa-miR-107
- hsa-miR-1260a
- hsa-miR-129-5p
- hsa-miR-181a-5p
- hsa-miR-149-5p
- hsa-let-7c
- hsa-miR-20b-5p
- hsa-miR-26a-5p
- hsa-miR-26b-5p
- hsa-miR-21-5p
- hsa-miR-449a
- hsa-miR-186-5p
- hsa-miR-18a-5p
- hsa-miR-1226-3p
- hsa-miR-16-5p
- hsa-miR-630
- hsa-miR-93-3p
- hsa-miR-155-5p
- hsa-miR-106b-3p
- hsa-miR-141-3p
- hsa-miR-148a-3p
- hsa-miR-23b-3p
- hsa-miR-29c-3p
- hsa-miR-22-3p
- hsa-let-7g-5p
- hsa-let-7e
- hsa-miR-484
- hsa-miR-144-3p
- hsa-miR-142-3p
- hsa-miR-204-5p
- hsa-miR-423-5p
- hsa-miR-425-5p
- hsa-let-7b-5p
- hsa-miR-34c-5p
- hsa-miR-1-3p
- hsa-miR-10b-5p
- hsa-let-7g
- hsa-miR-505-5p
- hsa-miR-370-3p
- hsa-let-7e-5p
- hsa-miR-92a-3p
- hsa-miR-33a-5p
- hsa-miR-335-5p
- hsa-miR-153-3p
- hsa-miR-320a-3p
- hsa-miR-193b-3p
- hsa-miR-221-3p
